Organism: Mus musculus
Source: Enrichr library Allen Brain Atlas
Set type: genes expressed above or below the brain average in a brain structure
Resource: http://www.brain-map.org/

Up-regulated or higher (301):
Cdk18 Thbs3 Pdzrn4 Gfra1 Gpr22 Cabyr Otof Rps15 Coq8b Otor Calcr Cbx5 Or51a7 Ralgds Ndn Prlr Ets2 Gabrg3 Slc12a1 Slc40a1 Ssbp4 Fam53a Sema3c Zmym5 Gpc3
Hap1 Ptprg Rgs20 Camk2d Mapt Rps6ka2 Trh Nt5c1b Pea15a Colec11 Gnai2 Erp29 Apobec4 Hdac7 Rps27a Cdkn2c Pcsk1n Crb1 Pgrmc1 Oxt Arl10 Phf5a Rgs2 Moxd1 Syt10
Slc9a6 Esr1 C22ORF23 Cadps2 C6ORF201 LOC101929327 KIAA1024L Pdgfra Cd200 Hnrnph3 Ascl1 Rab27b Ptpro Pcdh17 Mef2a Pnck Zdbf2 Ceacam20 Dock6 Adgrg1 Ikzf2 Col2a1 Wnt16 Usp11 Cdk5rap1
Ring1 Arl6 Ate1 Fbxo10 Magel2 Ppm1m Nrsn2 Col16a1 Gabrb1 Sytl4 Baiap3 Plxnc1 Ecel1 Fyb2 Zfp667 Snx31 Unc5d Usp29 Grik3 Brd1 Rcn1 P3h3 Pdyn Dock10 Adamts18
Hydin Tlr9 Eef1b2 Pcca Pla2g4f Zc3h12d Sox4 Nr2f1 Syt6 Adcy6 Zmym3 Gpx1 Wsb1 Rbbp9 Tlr8 Pcdh11x Mbd6 Sdc2 Scml4 Parp8 Gpr101 Magohb Tsr2 Tfcp2 Avp
Hsd11b1 Il20 Il36a Syce1 Trex1 Gtf2h2 Cyp17a1 Gpx6 Rps26 Isyna1 Peg10 Pcdh8 Pak3 Tmem179 Crim1 Nnat Ing4 Galnt5 Tro Arhgap36 Tfap2e Tmem86a Adcy5 Npl Gpr17
Cop1 Dlx6 Gabrg1 Oprd1 Cartpt Rwdd2a Epm2aip1 Trpc5 Ngb Zmym6 Rpl13a Gpx3 N4bp2l1 Cadm1 Il1rl2 Loxl2 Nrp2 ZNF483 Ar S1pr3 Fubp1 Esr2 Oprk1 Zcchc12 Rhbdd2
Wdr6 Rtl5 Xpr1 N4bp2 Taf15 Ca13 LOC728392 Rxfp3 Nts Spcs2 Trim55 Trp53bp1 Txndc2 Ncam1 Ezr Txndc5 Kazn Gprasp1 Tnfrsf13c Slc7a6 Tac2 Hmgxb3 Hs6st2 Fstl5 Nphp1
Hoxa10 Galr1 Sgcg Ap4m1 Tmem35a Cd209a Sh3gl3 Apln Maged1 Zbtb7b Esyt3 Vat1 Glg1 Grb10 Dlk1 Fxyd6 Nasp Calb1 Mesd Trpm5 Gal Aamp Scn5a Npff RNASET2
Atxn10 Blcap Sez6l Gabrq Timp2 N4bp1 Wfs1 Tyrp1 Cib2 Erbb4 Pex7 Pgr Mest C12ORF10 Cnot10 Ndufa12 Gad2 Ddx39b Armc2 Morn1 Pcdh18 Greb1 Rbbp6 Zbtb33 Dbr1
Nenf Gdpd2 Cpne2 Col25a1 Dock2 Efna5 Mettl1 Crh Sesn3 Tex22 Prpf38b Pnoc Grik1 Fmo5 Nipal3 Sgsm1 Slc32a1 KIAA2022 Pmch Hoxb8 Prkg1 Dsg4 Pnma8b Dicer1 Gap43
Whrn Tmem215 Or4k5 Rps23 Tbc1d10c Hdac11 Rps21 Gad1 Spint2 Npb Phka1 Ripk3 Myo1a Sec61a2 Mttp Ece2 Rgs17 Stx11 Ankrd1 Tsn Ucn3 Cd99l2 Nlrc5 Gemin5 Trpm6
Arvcf

Down-regulated or lower (300):
Rpa2, ZNF438, Cd177, Prss56, TCTE3, Cdk5rap2, Mex3a, Ostn, Cdon, Nod2, Kank4, Sdhaf3, Clybl, Coq9, Tnn, Glrx5, Rab32, C8ORF58, Casq1, Pan2, Gale, Iqub, Mlxipl, Prss38, Zc4h2,
Myom2, Slc25a46, Trim16, C17ORF67, Rtel1, Rbl2, Lrit1, Pla2g2d, Ppm1b, Dolk, Mreg, Barhl1, Vsig8, Evx2, Ppat, Hmgcl, Meltf, Prdx4, KIAA0825, Krt25, Tbc1d2b, Ambn, Agtpbp1, Adgrf2, Tnfsf4,
Gml, Gtf2h4, ZNF559-ZNF177, Iqck, Lim2, Fam124b, Tsc22d4, Adamts3, Pla2g4b, Utp14a, Slu7, Serpinb9, Il11ra1, Wwp1, Gfral, Cep192, Herpud2, Trim29, Nlrp10, Fam234a, Vps18, Otop2, Stap2, Ipp, Spata20,
Gins3, Zbtb42, Loxl1, KIAA0196, OR7A17, C10ORF11, Nr1d1, Pparg, Glrx, Has3, Anapc13, Tex28, Rhoj, ZNF665, Tmem87a, C11ORF63, Scnn1b, Socs4, Kank2, Ntng2, Slc30a3, Msl1, Tmem225, Ell2, Padi1,
Slc10a6, Lrrc14b, Polrmt, Abhd6, Foxi1, Mbd1, Rhof, Elf2, Slc22a16, Taf13, Tsen54, Lrriq3, CYP2C8, Alg1, Patj, Elovl2, Usp51, Hoxc4, Pgf, Serpind1, Gle1, Smyd4, Arhgap9, Ankrd12, Kpna1,
Tmem139, Ythdf1, Rpa1, Cysltr1, Phpt1, Kif13b, Slco4a1, Rhoh, Fbxl15, Tmem207, Tmem9b, Ino80d, Zfp382, Gtpbp3, Cntf, Sucnr1, Psmb3, Lpar3, Tmem221, Aplnr, Zscan30, Ubl4a, Dck, Ruvbl1, Mob3a,
Mettl15, Lamc2, Tas1r2, Ttbk1, Crisp1, Mtch2, Pacsin3, Nkpd1, Clec12b, Pcdhb16, Rpusd3, Shox2, Snx5, G6pc2, Cyp39a1, C2ORF76, Arhgef37, Asb12, Kcne2, Ccno, Cldn10, Tubd1, Mocos, Plaat3, Trim37,
Tarm1, Tmem232, Klf6, Nbeal2, Npas3, Nfam1, Zc3hav1l, Rtp2, Krt31, Mrpl11, Zfp69, Lamtor3, C1ORF146, Paqr3, Fmo4, Stat1, Utp3, Polh, Krt73, Atp7b, Cox11, Tdrd9, Usp44, Nup54, Zmat3,
Clec4f, Cpn2, Smc2, Sclt1, Snx11, Gtf2e1, Mepe, B3galt4, Sack1h, Gab3, Urb1, Zranb3, Nfkbie, Or1j1, Morn5, Tiprl, Mindy3, C18ORF54, Slc17a3, Galnt9, Hapln2, Tmprss4, Foxo4, Marveld3, Hif1an,
C1ORF85, LOC102723903, Best2, Cwf19l2, Tanc1, Abhd16b, Kcnu1, Tada1, Cldn22, Nuak2, Thap1, P4ha3, Ca5a, Nfya, Ifit2, Ptgis, Pinx1, Hpgd, Ccdc157, Coq6, Sult2b1, Glb1, Tgif1, Cd164l2, Dock3,
Fmr1, Mcm9, Adam18, Notum, Dhrs7, Kif1c, B3gat3, Cstf1, Lrig2, Ercc6l, Slamf9, Nlrp4e, Fzd9, Pipox, Adap2, Thumpd2, H2bc7, Pdzk1, Tmem208, Pcdha2, Asf1a, Duoxa2, Nlrp2, Nup133, Clic3,
Slc25a37, Lat, Dmrtb1, Crygb, C1ra, Selenoi, Hemk1, Arrdc2, Ehmt2, Ckmt2, Mrpl47, Upk3b, Fam162b, Peds1, Cdc42bpg, Kcnn1, Jag1, Eml4, Mep1a, Itgb3bp, Pdhx, Blzf1, Rigi, Pigg, Rab2b

Gene list: Bed nuclei of the stria terminalis, posterior division, interfascicular nucleus
